mRNA (nucleoside-2'-O-)-methyltransferase activity (GO:0004483)
Mus musculus, miEAA, GO Annotations indirect mature

microRNAs (4):
mmu-miR-19b-3p, mmu-miR-1192, mmu-miR-17-5p, mmu-miR-495-3p
